regulation of immune response (GO:0050776)
Mus musculus, miEAA, GO Annotations indirect mature

microRNAs (95):
- mmu-let-7b-5p
- mmu-miR-10a-5p
- mmu-miR-10b-5p
- mmu-miR-1195
- mmu-miR-1199-5p
- mmu-miR-124-3p
- mmu-miR-125a-5p
- mmu-miR-127-3p
- mmu-miR-129-5p
- mmu-miR-136-5p
- mmu-miR-137-3p
- mmu-miR-139-5p
- mmu-miR-140-5p
- mmu-miR-146a-5p
- mmu-miR-149-5p
- mmu-miR-155-5p
- mmu-miR-15a-5p
- mmu-miR-16-5p
- mmu-miR-17-5p
- mmu-miR-181a-5p
- mmu-miR-1896
- mmu-miR-190a-5p
- mmu-miR-1946a
- mmu-miR-1946b
- mmu-miR-1950
- mmu-miR-19b-3p
- mmu-miR-210-3p
- mmu-miR-218-5p
- mmu-miR-23b-3p
- mmu-miR-23b-5p
- mmu-miR-24-3p
- mmu-miR-26a-5p
- mmu-miR-27a-3p
- mmu-miR-27b-3p
- mmu-miR-298-5p
- mmu-miR-29a-3p
- mmu-miR-29b-3p
- mmu-miR-3064-5p
- mmu-miR-3069-3p
- mmu-miR-3074-5p
- mmu-miR-3082-5p
- mmu-miR-3085-3p
- mmu-miR-3087-3p
- mmu-miR-3089-5p
- mmu-miR-3093-3p
- mmu-miR-3095-3p
- mmu-miR-30e-5p
- mmu-miR-3100-3p
- mmu-miR-3110-5p
- mmu-miR-324-3p
- mmu-miR-325-3p
- mmu-miR-339-5p
- mmu-miR-3470b
- mmu-miR-34a-5p
- mmu-miR-34b-5p
- mmu-miR-34c-5p
- mmu-miR-376b-3p
- mmu-miR-377-3p
- mmu-miR-449a-5p
- mmu-miR-449b
- mmu-miR-449c-5p
- mmu-miR-466d-5p
- mmu-miR-466f-3p
- mmu-miR-466h-5p
- mmu-miR-466i-5p
- mmu-miR-466j
- mmu-miR-466k
- mmu-miR-466l-5p
- mmu-miR-466m-5p
- mmu-miR-466n-5p
- mmu-miR-5101
- mmu-miR-5104
- mmu-miR-5108
- mmu-miR-511-5p
- mmu-miR-5125
- mmu-miR-5135
- mmu-miR-532-5p
- mmu-miR-541-5p
- mmu-miR-542-3p
- mmu-miR-546
- mmu-miR-665-3p
- mmu-miR-669b-5p
- mmu-miR-669d-5p
- mmu-miR-669m-5p
- mmu-miR-690
- mmu-miR-691
- mmu-miR-706
- mmu-miR-709
- mmu-miR-758-3p
- mmu-miR-759
- mmu-miR-764-5p
- mmu-miR-7b-5p
- mmu-miR-804
- mmu-miR-875-3p
- mmu-miR-9-5p
